microRNA set: endoplasmic reticulum lumen (GO:0005788)
Species: Rattus norvegicus
Database: miEAA, GO Annotations indirect mature

microRNAs (5):
- rno-let-7d-5p
- rno-miR-133a-3p
- rno-miR-322-5p
- rno-miR-378a-3p
- rno-miR-378a-5p
